# pyrimidine nucleotide-sugar transmembrane transport

Organism: Macaca mulatta
Source: Gene Ontology annotations
Aspect: biological process
Evidence codes: IEA electronic annotation

The process in which a pyrimidine nucleotide-sugar is transported across a membrane. Pyrimidine nucleotide-sugars are pyrimidine nucleotides in glycosidic linkage with a monosaccharide or monosaccharide derivative.

Genes annotated directly: involved in, IEA (6):
- SLC35A1 (solute carrier family 35 member A1)
- SLC35A5 (solute carrier family 35 member A5)
- SLC35D1 (solute carrier family 35 member D1)
- SLC35A3 (solute carrier family 35 member A3)
- SLC35A4 (solute carrier family 35 member A4)
- SLC35A2 (solute carrier family 35 member A2)

Further genes annotated to more specific terms (5):
- SLC35B4 (solute carrier family 35 member B4)
- SLC35D2 (solute carrier family 35 member D2)
- SLC35D3 (solute carrier family 35 member D3)
- SLC35D4 (solute carrier family 35 member D4)
- SLC35H1 (solute carrier family 35 member H1)

Identifier: GO:0090481
Synonyms: pyrimidine nucleotide-sugar membrane transport
Parent terms: is a nucleotide-sugar transmembrane transport
Child terms with annotated genes: CMP-N-acetylneuraminate transmembrane transport (1); UDP-glucose transmembrane transport (2); UDP-glucuronate transmembrane transport (2); UDP-N-acetylgalactosamine transmembrane transport (2); UDP-xylose transmembrane transport (1); UDP-galactose transmembrane transport (2); UDP-N-acetylglucosamine transmembrane transport (4)
